Organism: Saccharomyces cerevisiae S288C
Source: Saccharomyces Genome Database phenotype annotations

Genes whose perturbation gives this phenotype (16):
- SOD1 (superoxide dismutase SOD1): null, classical genetics, anaerobic conditions PMID:19129474
- ALG3 (dolichyl-P-Man:Man(5)GlcNAc(2)-PP-dolichol alpha-1,3-mannosyltransferase): null, homozygous diploid PMID:16380504
- PIP2 (oleate-activated transcription factor PIP2): null, homozygous diploid PMID:16380504
- UGO1 (mitofusin complex protein UGO1): null, homozygous diploid PMID:16380504
- SSK22 (mitogen-activated protein kinase kinase kinase SSK22): null, homozygous diploid PMID:16380504
- RGA1 (GTPase-activating protein RGA1): null, homozygous diploid PMID:16380504
- OST3 (dolichyl-diphosphooligosaccharide--protein glycotransferase OST3): null, homozygous diploid PMID:16380504
- ARD1 (peptide alpha-N-acetyltransferase complex A subunit ARD1): null, homozygous diploid PMID:16380504
- CCS1 (copper chaperone CCS1): null, classical genetics, anaerobic conditions PMID:19129474
- RMD1 (Rmd1p): null, homozygous diploid PMID:16380504
- VAM10 (Vam10p): null, homozygous diploid PMID:16380504
- SEC28 (coatomer subunit epsilon): null, homozygous diploid PMID:16380504
- ISW2 (DNA translocase): null, homozygous diploid PMID:16380504
- ALG8 (dolichyl-P-Glc:Glc1Man(9)GlcNAc(2)-PP-dolichol alpha-1,3-glucosyltransferase): null, homozygous diploid PMID:16380504
- TAT2 (aromatic amino acid transmembrane transporter TAT2): null, homozygous diploid PMID:16380504
- EDE1 (Ede1p): null, homozygous diploid PMID:16380504

Phenotype: resistance to chemicals: normal (tunicamycin)
Parent terms: is a resistance to chemicals: normal
